H9
Homo sapiens, Harmonizome dataset COSMIC Cell Line Gene Mutation Profiles

Set type: cell line
Association: gene-cell line associations by mutation of gene in cell line
Measurement: gene mutation by data aggregation

Genes (475):
BMP8B, CALCR, SLC26A7, ALG9, ATP1A2, FREM3, SLC30A2, SNX24, STAG3, TTC39A, ZNF507, UNC5A, LMO7, OR8B8, HNRNPR, TRPM2, DGKB, FBXO3, ACTB, MYH2, COL6A3, ACSL3, TAF4, HACD2, CCDC146,
SLC7A5, TECTA, PAX3, PDLIM1, MAGEA10, ZKSCAN2, MYBBP1A, KRT10, SLC25A21, DGKZ, TEAD1, PLEKHM1, EXOC3L4, RNF168, TBC1D9, E2F4, ZNF230, CCDC66, PPP2R1B, PPP2R2A, ARHGEF1, ATP8B4, DNAH8, CDH19, TJP1,
SRSF4, LSG1, SCRN1, LTBR, GALNTL6, JAK1, PKHD1L1, PRDX3, TRIP12, BCL11A, KRTAP5-4, GTF2IRD1, PLEKHA6, TRIM66, CAPS2, TUBA3C, CCDC116, BRPF3, CYP2A13, EHHADH, ARHGAP28, ADAMTS12, SH3GL2, SREBF2, SLC18A1,
SNAPC4, NCKAP5, ADAMTS10, SHANK1, BCAS1, SCN10A, MINDY1, THBS2, PIKFYVE, COL6A6, PRRC2A, GALR1, ZIM2, ATP6V1A, PDE1A, ATP6V0A2, MATN4, GUCY1A2, NCF2, AK9, FBLN1, KRT23, FKBP15, INPPL1, ZZEF1,
TBATA, RMDN2, CHSY3, AMER1, TTLL12, CNTNAP5, MCPH1, NTRK2, MYBPHL, BSN, HOXA3, RPS6KA2, CASR, HADH, NFASC, MAML2, NEK11, CLEC18A, NDST3, SLC25A17, CRABP1, ZNF81, ABCB5, TTLL5, WDR64,
CASP9, ANKS4B, SLC12A7, HCLS1, HTRA1, PRAM1, ZNF347, LILRB4, VIRMA, SMC2, ZNF568, DOCK5, FGR, ZNF670, RFTN2, AGBL1, ZNF66, RFX6, CBLN1, GJA5, GTPBP1, CEMIP, L1TD1, PKDREJ, TULP4,
ARHGAP36, CDH12, SLC29A2, ASXL3, GAGE2B, GK2, RNF128, MUC3B, SLAMF6, INSRR, ADGRV1, RASSF9, HSPB3, SCARA3, HFE, LILRA4, LGI3, WDR90, VPS13A, NRAS, KCNK1, KIAA1614, RYR3, LOXL3, OR56B4,
AP2A1, MYH13, CD4, SF3B2, DNAH3, GRAP2, MYO1A, ESRP2, RYR1, ABCE1, ABCA4, TP53, BLM, TAF2, ZNF321P, SLC17A2, STRBP, MCF2L, CCNYL1, IFT70A, TFAP2D, SPTA1, NCAPD3, TCHH, NAV2,
COL4A4, ZNF99, AQP12B, DST, WDR19, TRPV3, GATA1, ZNF599, PRCC, MUC3A, TST, ZFPL1, SLC5A8, FRAS1, MYOZ2, RAB11FIP2, ACAP1, LCE1B, GOLIM4, GSDMA, KIF9, FRG1, CNN1, ATXN7L2, HLA-C,
KCNJ12, AMOTL1, CDH11, MAN1A2, ZNF418, SLC16A2, LRRC66, UNK, CPEB1, PLAGL2, COL5A3, STEAP2, NTF4, HECW2, DNAH5, KLHL25, DCX, SYP, EXD2, OR8H2, TNNI1, INPP5A, DRD5, ALPL, TOR3A,
RHOBTB2, SCNN1D, KLRC1, GINS4, MINAR1, ABCA13, DNAH10, TXLNB, CERKL, LHFPL5, DMRTB1, CDK13, MUC16, MTMR1, ZNF717, HNF1A, NXNL2, GRB14, TPTE, BDP1, CHPF, BOLL, FREM1, SUCNR1, FOXH1,
TRIML1, SLC10A4, PCDH18, KCNH8, ZC3H4, B3GALT1, IFIH1, DUSP4, FIBIN, KLK13, TAOK1, KIF15, MFSD2B, PTHLH, RET, ALK, WDR27, ANKRD36, KIF1A, HEATR5B, SYNE1, GLP2R, SOX6, EYS, DMBT1,
PAPLN, UBAP2L, PLEKHH1, NELL2, MAN2C1, MTNR1B, PCDHB10, ARHGAP42, MAGEA11, SYNE3, SLC8B1, ZNF646, MTMR9, ANKK1, PRR12, NFE2, KLHL21, ASTN2, ENKUR, AEBP2, PLCH1, OR14A16, CDH6, ZFHX4, SOX5,
GABRA4, IFNL3, ATRNL1, DCTN1, FNIP2, SLC6A1, ARPC2, HTR1E, SLCO6A1, ABCA12, RFPL1, STX1B, NEBL, KLHDC8A, PEG3, GRIN2A, NFATC4, GOLGA2, RIMS2, UNC79, ZNF777, HLCS, EPB41L4B, ADAM17, CAPN8,
EXD3, CHD5, L3MBTL1, IL12RB1, ANKRD30B, GRIN2B, MAGEC1, GRIN2D, KNDC1, OR4C13, MYH3, SETBP1, LAMA5, USP50, FAT4, CTNNA1, SLC49A4, CYLC1, SLCO1B7, RALGAPB, KCNN3, GRIK4, VPS8, SEZ6, PHLDB1,
NRP2, SNAI2, ZNF471, AASS, NCAM2, ERF, NPHS1, APH1B, LIMK2, ZNF227, GRIK5, CEP162, HLA-B, MBL2, ARID5A, ACSM2A, TUBGCP5, ITGBL1, PRSS8, SLC4A11, SMTNL2, ETAA1, XKR5, RYR2, STAB2,
FAM181A, MLIP, USH2A, IGHMBP2, GRM3, MATN2, CAPN13, TNFSF8, FOXA2, PLBD1, ASPRV1, GABBR1, KLF13, TENM4, SLC22A7, LARS2, COL24A1, IKBKE, DYRK4, POU5F1B, JAKMIP1, PCDHAC1, KIAA1671, MYO3A, FASTK,
LILRB1, TAF1L, ITGA2, CUL3, DNAH9, PIK3C2B, PDE8B, PTPRA, COL15A1, TET3, TLN2, APCS, INTS6, PHIP, CFAP44, MEGF10, MTRR, DZIP1L, SEMA5B, FBXL7, EPHA1, FDXACB1, OR5AS1, ADGB, MAP3K1,
CLCN2, HDHD5, PRKACA, GRK3, CNTN1, CRIPAK, DAG1, CLMN, OTOF, HTATSF1, SBK1, SFTPD, FERMT1, VPS13B, TTBK1, ELOA3P, ENPP3, CTTNBP2, TGM5, PCLO, KRTAP5-2, DTL, BLK, MRFAP1, PSKH2
